# host cell membrane

Organism: Escherichia coli K-12
Source: Gene Ontology annotations
Aspect: cellular component
Evidence codes: IDA direct assay

Double layer of lipid molecules as it encloses host cells, and, in eukaryotes, many organelles; may be a single or double lipid bilayer; also includes associated proteins. The host is defined as the larger of the organisms involved in a symbiotic interaction.

Genes annotated directly (1):
- fimH (type 1 fimbriae D-mannose specific adhesin): located in, IDA PMID:11739641

Further genes annotated to more specific terms (2):
hlyE, ompX

Identifier: GO:0033644
Parent terms: is a host cell part
Child terms with annotated genes: host cell plasma membrane (1); host outer membrane (1)
